GO term: adenosine biosynthetic process
Species: Dictyostelium discoideum
Database: Gene Ontology annotations
Description: The chemical reactions and pathways resulting in the formation of adenosine, adenine riboside, a ribonucleoside found widely distributed in cells of every type as the free nucleoside and in combination in nucleic acids and various nucleoside coenzymes.
Identifier: GO:0046086
Synonyms: adenosine anabolism; adenosine biosynthesis; adenosine formation; adenosine synthesis
Parent terms: is a adenosine metabolic process; is a purine ribonucleoside biosynthetic process
Aspect: biological process
Evidence codes: ISS sequence or structural similarity

Genes annotated directly (1):
- purA (adenylosuccinate synthetase): acts upstream of or within, ISS PMID:1989999
